Organism: Mus musculus
Source: CellMarker 2.0
Tissue: Blood
Condition: normal

Marker genes (2):
- Bst2 (bone marrow stromal cell antigen 2): single-cell sequencing (PMID 29217582)
- Ly6d (lymphocyte antigen 6 family member D): single-cell sequencing (PMID 29217582)

Cell type: Plasmacytoid dendritic cell, Blood
Cell Ontology: CL:0000784
Papers: Spatial reconstruction of immune niches by combining photoactivatable reporters and scRNA-seq. Science (New York, N.Y.) 2017 (PMID 29217582)
